actin lateral binding
Schizosaccharomyces pombe, Gene Ontology annotations

Binding to an actin filament along its length.

Identifier: GO:0003786
Parent terms: is a actin filament binding
Aspect: molecular function
Evidence codes: EXP inferred from experiment; IBA biological aspect of ancestor; IDA direct assay; IPI physical interaction

Genes annotated directly (3):
- ain1 (alpha-actinin): enables, EXP (part of actin filament bundle assembly) PMID:27075176; IBA
- cdc8 (tropomyosin): enables, IDA PMID:17452625
- aip1 (actin cortical patch component Aip1): enables, IPI with act1 PMID:25451933
